LAMC2 (Homo sapiens): relations recorded in curated interaction databases

LAMC2 interacts with ACTC1 (BioGRID) [PMID 30890647]; BMP1 (HPRD) [PMID 10806203]; CFTR (IntAct) [PMID 31324722]; CLEC11A (BioGRID) [PMID 33961781]; COL7A1 (BioGRID/HPRD) [PMID 9989793]; CSF1R (BioGRID) [PMID 18593464]; CUL3 (BioGRID) [PMID 35563538]; DTNBP1 (IntAct/BioGRID) [PMID 26186194, 28514442, 33961781]; ERP27 (BioGRID) [PMID 33961781]; ESR1 (IntAct/BioGRID) [PMID 34591612]; FBLN2 (HPRD) [PMID 11733994]; FBXO2 (BioGRID) [PMID 33961781]; GPC1 (BioGRID) [PMID 27576135]; HRAS (IntAct) [PMID 34591642]; IKBIP (BioGRID) [PMID 33961781]; LAMB3 (HPRD) [PMID 10964684]; NID1 (HPRD) [PMID 11733994]; ONECUT1 (BIND) [PMID 14988562]; PDIA3 (IntAct/BioGRID) [PMID 17170699]; PRC1 (BioGRID) [PMID 31586073]; PRG2 (BioGRID) [PMID 33961781]; PTCH1 (BioGRID) [PMID 33961781]; SLA2 (BioGRID) [PMID 17353186]; YY1 (BioGRID) [PMID 16624538]; ZC3H7B (BioGRID) [PMID 35831314].
LAMC2 is in a complex with LAMA3 (IntAct) [PMID 14681455, 17453709]; LAMA5 (IntAct) [PMID 14681455, 17453709]; LAMB2 (IntAct) [PMID 14681455, 17453709]; LAMB3 (IntAct) [PMID 14681455, 17453709].